# mitotic chromosome condensation

Organism: Caenorhabditis elegans
Source: Gene Ontology annotations
Aspect: biological process
Evidence codes: IBA biological aspect of ancestor; IEA electronic annotation; IMP mutant phenotype

The cell cycle process in which chromatin structure is compacted prior to and during mitosis in eukaryotic cells.

Genes annotated directly (8):
- smc-4 (Structural maintenance of chromosomes protein 4): involved in, IBA
- capg-1 (Condensin complex subunit capg-1): involved in, IEA; IBA
- cdl-1 (Histone RNA hairpin-binding protein): involved in, IMP PMID:11782412; IEA
- dpy-28 (Condensin complex subunit 1): involved in, IEA; IBA
- ccep-290 (uncharacterized protein): involved in, IBA
- mix-1 (Mitotic chromosome and X-chromosome-associated protein mix-1): involved in, IMP PMID:11914278; IBA
- hcp-6 (Condensin-2 complex subunit hcp-6): involved in, IMP PMID:12080088; IEA; IBA
- dpy-27 (Chromosome condensation protein dpy-27): involved in, IBA

Further genes annotated to more specific terms (3):
- npp-10 (Nuclear pore complex protein Nup98)
- npp-13 (Nuclear pore protein)
- npp-20 (Protein SEC13 homolog)

Identifier: GO:0007076
Parent terms: is a chromosome condensation; is a mitotic cell cycle process; part of mitotic sister chromatid segregation
Child terms with annotated genes: mitotic chromosome centromere condensation (3)
